GO term: regulation of protein catabolic process
Species: Sus scrofa
Database: Gene Ontology annotations
Description: Any process that modulates the frequency, rate or extent of the chemical reactions and pathways resulting in the breakdown of a protein by the destruction of the native, active configuration, with or without the hydrolysis of peptide bonds.
Identifier: GO:0042176
Synonyms: regulation of cellular protein breakdown; regulation of cellular protein catabolic process; regulation of cellular protein catabolism; regulation of cellular protein degradation; regulation of protein breakdown; regulation of protein catabolism
Parent terms: is a regulation of catabolic process; is a regulation of protein metabolic process
Regulates: regulates protein catabolic process
Child terms with annotated genes: regulation of low-density lipoprotein particle receptor catabolic process (4); negative regulation of protein catabolic process (78); positive regulation of protein catabolic process (121); regulation of membrane protein ectodomain proteolysis (19); regulation of proteasomal protein catabolic process (137); regulation of protein catabolic process in the vacuole (6); regulation of chaperone-mediated autophagy (5); regulation of ubiquitin-dependent protein catabolic process (106)
Aspect: biological process
Evidence codes: IEA electronic annotation

Genes annotated directly: involved in, IEA (18):
- SNF8 (SNF8 subunit of ESCRT-II)
- SACK1D (scaffolding CK1 anchoring protein D)
- PSMD2 (proteasome 26S subunit ubiquitin receptor, non-ATPase 2)
- LOC100517161 (uncharacterized LOC100517161)
- PSMD1 (proteasome 26S subunit, non-ATPase 1)
- CHMP6 (charged multivesicular body protein 6)
- NEDD4 (NEDD4 E3 ubiquitin protein ligase)
- CHEK2 (checkpoint kinase 2)
- WDR91 (WD repeat domain 91)
- CENATAC (centrosomal AT-AC splicing factor)
- VPS35 (VPS35 retromer complex component)
- ZDHHC2 (zinc finger DHHC-type palmitoyltransferase 2)
- PSMD3 (proteasome 26S subunit, non-ATPase 3)
- LOC100520903 (zinc finger protein 567-like)
- GBA1 (glucosylceramidase beta 1)
- MDM2 (MDM2 proto-oncogene)
- ZNF268 (zinc finger protein 268)
- FURIN (furin, paired basic amino acid cleaving enzyme)

Further genes annotated to more specific terms (223):
ADAM8, ADGRB1, ADRA2A, ALAD, AMER1, APOE, AQP11, ARAF, ASB13, ASB9, ATP13A2, ATP5IF1, ATRAID, ATXN3, AXIN1, AXIN2, AZIN2, BAG2, BAG6, BCAP29, BCAP31, BTRC, C4BPB, CAMLG, CBFA2T3,
CBX4, CCAR2, CCDC22, CCDC6, CD81, CDC20, CDC20B, CDK1, CDK2, CLU, COMMD1, COP1, CSNK1D, CSNK1E, CTSA, DAB2, DAB2IP, DCAF1, DDA1, DDRGK1, DESI1, DET1, DMWD, DNAAF4, DTL,
DVL1, ECSCR, EGF, EIF3H, EZR, FBXO32, FBXW7, FBXW8, FMN2, FOXF2, FOXO1, GFAP, GIPC1, GLMN, GNA12, GSK3A, HAMP, HERPUD1, HFE, HIPK2, HMGCR, HSPA1A, HSPA1B, HSPA5, IFNG,
IL10, INS, KAT2A, KAT2B, KCNE2, KLHL40, L3MBTL3, LAMP3, LAPTM5, LATS1, LIMK2, LOC100520618, LOC110261265, LRP2, LRRK2, MAD2L1, MAD2L2, MAP1A, MARCHF2, MARCHF7, MTOR, MYLIP, N4BP1, NELL1, NEURL3,
NKD1, NKD2, NOP53, NOS2, NRDC, NUB1, NUDT15, NUPR1, OAZ1, OAZ2, OAZ3, OGT, OPHN1, OSBPL7, PABIR1, PABIR2, PACSIN3, PAQR3, PCSK9, PHB1, PHF20L1, PIAS1, PLK1, PLK3, PML,
PRICKLE1, PRKCG, PRMT6, PSEN1, PSMA1, PSMA2, PSMA4, PSMA5, PSMA6, PSMB1, PSMB2, PSMB3, PSMB4, PSMB7, PSMD10, PSMD14, PSME1, PSME2, PSME3, PSMF1, PTK2B, PTPN3, RACK1, RAD23A, RAD23B,
RBX1, RGP1, RHBDF1, RIC1, RILP, RNF139, RNF180, RNF41, RNFT1, RNFT2, RPL11, RPL23, SF3B3, SGSM3, SH3RF2, SIRT2, SIRT6, SNCA, SNRNP70, SNX33, SNX9, SOCS4, SOCS5, SOX17, STK33,
STUB1, STX5, STYX, SVIP, TAF9, TF, TIMP1, TIMP3, TIMP4, TLK2, TMEM259, TMF1, TMTC3, TMX1, TNF, TNFAIP3, TNFRSF1B, TRAF7, TREM2, TRIB1, TRIB2, TRIM39, TRIM40, TSPAN15, TSPAN17,
TSPAN5, UBE3A, UBQLN1, UBQLN2, UBQLN4, UBXN1, UCHL5, UFL1, UFSP2, USP13, USP14, USP19, USP25, USP38, USP5, USP7, USP8, USP9X, VCP, VIP, VPS28, WAC, XPO1
